Gene list: Motor Cortex-cluster-LAMP5+ RAB11FIP1+ Layer 1 GABAergic Neuron
Species: Homo sapiens
Database: Enrichr library Azimuth 2023
Set type: marker genes of a cell type
Resource: https://azimuth.hubmapconsortium.org/

Genes (9):
- ADAMTS20 (ADAM metallopeptidase with thrombospondin type 1 motif 20)
- CACNA2D1 (calcium voltage-gated channel auxiliary subunit alpha2delta 1)
- CDH11 (cadherin 11)
- CDH9 (cadherin 9)
- KIRREL1 (kirre like nephrin family adhesion molecule 1)
- KIT (KIT proto-oncogene, receptor tyrosine kinase)
- LAMP5 (lysosome associated membrane protein 5)
- RAB11FIP1 (RAB11 family interacting protein 1)
- RELN (reelin)
